Gene list: PMC12211054-spectrum.00100-25-s0002.pdf-34-TAL1_TAL1
Species: Homo sapiens
Database: Harmonizome dataset Rummagene Transcription Factor Associations 2026
Study: PMC12211054
Set type: transcription factor
Association: gene-transcription factor associations from automated text-mining of biomedical literature
Measurement: association by text-mining

Genes (43):
- FASTKD4 (FASTK mitochondrial RNA regulator 4)
- FYRD1 (FYRN and FYRC domains INO80 complex interactor 1)
- TANGO2 (transport and golgi organization 2 homolog)
- TANGO6 (transport and golgi organization 6 homolog)
- TAOK2 (TAO kinase 2)
- TAPBP (TAP binding protein)
- TAPBPL (TAP binding protein like)
- TARBP1 (tRNA guanosine 2 -O-methyltransferase TARBP1)
- TARS2 (threonyl-tRNA synthetase 2, mitochondrial)
- TAS2R20 (taste 2 receptor member 20)
- TASOR (transcription activation suppressor)
- TASP1 (taspase 1)
- TATDN1 (TatD DNase domain containing 1)
- TBC1D10B (TBC1 domain family member 10B)
- TBC1D12 (TBC1 domain family member 12)
- TBC1D14 (TBC1 domain family member 14)
- TBC1D17 (TBC1 domain family member 17)
- TBC1D19 (TBC1 domain family member 19)
- TBC1D23 (TBC1 domain family member 23)
- TBC1D3E (TBC1 domain family member 3E)
- TBC1D8 (TBC1 domain family member 8)
- TBC1D9 (TBC1 domain family member 9)
- TBC1D9B (TBC1 domain family member 9B)
- TBCB (tubulin folding cofactor B)
- TBCCD1 (TBCC domain containing 1)
- TBCD (tubulin folding cofactor D)
- TBCE (tubulin folding cofactor E)
- TBCK (TBC1 domain containing kinase)
- TBL1X (transducin beta like 1 X-linked)
- TBL1XR1 (TBL1X/Y related 1)
- TBL1Y (transducin beta like 1 Y-linked)
- TBL3 (transducin beta like 3)
- TBX1 (T-box transcription factor 1)
- TBX19 (T-box transcription factor 19)
- TCEA2 (transcription elongation factor A2)
- TCEA3 (transcription elongation factor A3)
- TCEAL4 (transcription elongation factor A like 4)
- TCEAL8 (transcription elongation factor A like 8)
- TCERG1 (transcription elongation regulator 1)
- TCF20 (transcription factor 20)
- TCF25 (TCF25 ribosome quality control complex subunit)
- TCIM (transcriptional and immune response regulator)
- TCP10L (t-complex 10 like)
